KCTD17
Homo sapiens, Harmonizome dataset Pathway Commons Protein-Protein Interactions

potassium channel tetramerization domain containing 17.  (NCBI Entrez Gene Database, 79734)

Link: http://www.ncbi.nlm.nih.gov/gene/79734
Set type: interacting protein
Association: protein-protein associations from low-throughput or high-throughput protein-protein interaction data
Measurement: association by data aggregation

Genes (60):
- AQP1 (aquaporin 1 (Colton blood group))
- CCDC124 (coiled-coil domain containing 124)
- CCNA2 (cyclin A2)
- CDK3 (cyclin dependent kinase 3)
- CUL3 (cullin 3)
- DHX30 (DExH-box helicase 30)
- DHX9 (DExH-box helicase 9)
- DICER1 (dicer 1, ribonuclease III)
- EBNA1BP2 (EBNA1 binding protein 2)
- EDC4 (enhancer of mRNA decapping 4)
- EIF2AK2 (eukaryotic translation initiation factor 2 alpha kinase 2)
- EIF5A2 (eukaryotic translation initiation factor 5A2)
- EIF6 (eukaryotic translation initiation factor 6)
- FARSA (phenylalanyl-tRNA synthetase subunit alpha)
- FARSB (phenylalanyl-tRNA synthetase subunit beta)
- FTSJ3 (FtsJ RNA 2'-O-methyltransferase 3)
- GNL3 (G protein nucleolar 3)
- GTPBP4 (GTP binding protein 4)
- H1-2 (H1.2 linker histone, cluster member)
- HNRNPC (heterogeneous nuclear ribonucleoprotein C)
- HNRNPCL1 (heterogeneous nuclear ribonucleoprotein C like 1)
- IFRD1 (interferon related developmental regulator 1)
- LNX1 (ligand of numb-protein X 1)
- LRRC18 (leucine rich repeat containing 18)
- LYAR (Ly1 antibody reactive)
- MOV10 (Mov10 RNA helicase)
- MPP1 (MAGUK p55 scaffold protein 1)
- NIF3L1 (NGG1 interacting factor 3 like 1)
- NOC3L (NOC3 like DNA replication regulator)
- NOP2 (NOP2 nucleolar protein)
- NOP53 (NOP53 ribosome biogenesis factor)
- NPM1 (nucleophosmin 1)
- NUDT18 (nudix hydrolase 18)
- OPTN (optineurin)
- PABPC4 (poly(A) binding protein cytoplasmic 4)
- PALS2 (protein associated with LIN7 2, MAGUK p55 family member)
- PPP1CC (protein phosphatase 1 catalytic subunit gamma)
- PRKRA (protein activator of interferon induced protein kinase EIF2AK2)
- PSMA1 (proteasome 20S subunit alpha 1)
- PURA (purine rich element binding protein A)
- RWDD4 (RWD domain containing 4)
- SSB (small RNA binding exonuclease protection factor La)
- STAU1 (staufen double-stranded RNA binding protein 1)
- STAU2 (staufen double-stranded RNA binding protein 2)
- STK16 (serine/threonine kinase 16)
- SUV39H2 (SUV39H2 histone lysine methyltransferase)
- TARBP2 (TARBP2 subunit of RISC loading complex)
- TBK1 (TANK binding kinase 1)
- TINF2 (TERF1 interacting nuclear factor 2)
- TOLLIP (toll interacting protein)
- TOP1 (DNA topoisomerase I)
- TUBGCP4 (tubulin gamma complex component 4)
- XRN2 (5'-3' exoribonuclease 2)
- YWHAB (tyrosine 3-monooxygenase/tryptophan 5-monooxygenase activation protein beta)
- YWHAG (tyrosine 3-monooxygenase/tryptophan 5-monooxygenase activation protein gamma)
- YWHAH (tyrosine 3-monooxygenase/tryptophan 5-monooxygenase activation protein eta)
- YWHAQ (tyrosine 3-monooxygenase/tryptophan 5-monooxygenase activation protein theta)
- YWHAZ (tyrosine 3-monooxygenase/tryptophan 5-monooxygenase activation protein zeta)
- ZNF346 (zinc finger protein 346)
- ZNF384 (zinc finger protein 384)
